# inositol hexakisphosphate 1-kinase activity

Organism: Macaca mulatta
Source: Gene Ontology annotations
Aspect: molecular function
Evidence codes: IEA electronic annotation

Catalysis of the reaction: 1D-myo-inositol hexakisphosphate + ATP = 1-diphospho-1D-myo-inositol 2,3,4,5,6-pentakisphosphate + ADP.

Genes annotated directly (2):
- PPIP5K2 (diphosphoinositol pentakisphosphate kinase 2): enables, IEA
- PPIP5K1 (diphosphoinositol pentakisphosphate kinase 1): enables, IEA

Identifier: GO:0052723
Parent terms: is a inositol hexakisphosphate kinase activity
